GO0032496 response to lipopolysaccharide
Mus musculus, miEAA, miRWalk GO mature

microRNAs (37):
- mmu-let-7b-5p
- mmu-let-7e
- mmu-let-7e-5p
- mmu-miR-101a-3p
- mmu-miR-106b-5p
- mmu-miR-122-5p
- mmu-miR-124-3p
- mmu-miR-136-5p
- mmu-miR-141-3p
- mmu-miR-146a-5p
- mmu-miR-149-5p
- mmu-miR-155-5p
- mmu-miR-15a-5p
- mmu-miR-17-5p
- mmu-miR-181a-5p
- mmu-miR-181b-5p
- mmu-miR-199a-3p
- mmu-miR-19b-3p
- mmu-miR-200b-3p
- mmu-miR-200c-3p
- mmu-miR-20a-5p
- mmu-miR-21a-5p
- mmu-miR-223-3p
- mmu-miR-24-3p
- mmu-miR-26a-5p
- mmu-miR-301b-3p
- mmu-miR-30e-5p
- mmu-miR-324-3p
- mmu-miR-340-5p
- mmu-miR-34b-5p
- mmu-miR-362-5p
- mmu-miR-375-3p
- mmu-miR-425-5p
- mmu-miR-501-3p
- mmu-miR-758-3p
- mmu-miR-7b-5p
- mmu-miR-9-5p
